# tRNA (5-carboxymethyluridine(34)-5-O)-methyltransferase activity

Organism: Schizosaccharomyces pombe
Source: Gene Ontology annotations
Aspect: molecular function
Evidence codes: IBA biological aspect of ancestor; IEA electronic annotation

Catalysis of the reaction: 5-(carboxymethyl)uridine34 in tRNA + S-adenosyl-L-methionine = 5-(2-methoxy-2-oxoethyl)uridine34 in tRNA + S-adenosyl-L-homocysteine. The methylation occurs on the modified base.

Genes annotated directly (1):
- trm9 (tRNA (uridine) methyltransferase trm9): enables, IEA; IBA

Identifier: GO:0106335
Parent terms: is a tRNA (uridine) methyltransferase activity
